GO term: inositol monophosphate phosphatase activity
Species: Bos taurus
Database: Gene Ontology annotations
Description: Catalysis of the reaction: myo-inositol phosphate + H2O = myo-inositol + phosphate.
Identifier: GO:0052834
Parent terms: is a inositol phosphate phosphatase activity
Child terms with annotated genes: inositol monophosphate 1-phosphatase activity (1); inositol monophosphate 3-phosphatase activity (1); inositol monophosphate 4-phosphatase activity (2)
Aspect: molecular function
Evidence codes: IDA direct assay; IEA electronic annotation

Genes annotated directly (2):
- IMPA1 (inositol monophosphatase 1): enables, IDA PMID:9462881; IEA
- IMPA2 (inositol monophosphatase 2): enables, IEA

Further genes annotated to more specific terms (1):
INPP5F
